Organism: Homo sapiens
Source: Harmonizome dataset HMDB Metabolites of Enzymes
Set type: metabolite
Association: protein-metabolite associations by manual literature curation
Measurement: association by literature curation

Genes (34):
APOA1, APOA4, APOA5, APOB, APOC3, APOE, CD36, CEL, CES1, CETP, CPT1A, CPT1B, CPT2, DGAT1, DGAT2, LIPA, LIPC, LIPE, LIPF, LIPG, LPL, MGLL, MOGAT1, MOGAT2, MOGAT3,
MTTP, P4HB, PLB1, PNLIP, PNLIPRP1, PNLIPRP2, PNPLA3, PNPLA4, SLC27A1

Gene list: TG(22:2(13Z,16Z)/18:4(6Z,9Z,12Z,15Z)/22:5(7Z,10Z,13Z,16Z,19Z))
Link: http://www.hmdb.ca/metabolites/HMDB54588
